GO term: selenate reductase activity
Species: Escherichia coli K-12
Database: Gene Ontology annotations
Description: Catalysis of the reaction: 2 e(-) + 2 H+ + selenate = H2O + selenite.
Identifier: GO:0033797
Parent terms: is a oxidoreductase activity
Aspect: molecular function
Evidence codes: IBA biological aspect of ancestor; IMP mutant phenotype; NAS non-traceable author statement

Genes annotated directly (3):
- dmsA (dimethyl sulfoxide reductase subunit A): enables, IBA
- ynfE (putative selenate reductase YnfE): enables, IMP PMID:19415239; IBA
- ynfF (putative selenate reductase YnfF): enables, IMP PMID:19415239; IBA

Complexes and other annotated entities (1):
- Putative dimethyl sulfoxide reductase: enables, NAS PMID:19415239
